Organism: Homo sapiens
Source: Rat Genome Database disease ontology annotations
Evidence codes: IAGP association of genotype and phenotype

Genes annotated directly (1):
- DLX3 (distal-less homeobox 3): IAGP from ClinVar; IAGP from OMIM; IAGP from ClinVar PMID:17950683; 1 more

Disease: trichodontoosseous syndrome
A syndrome characterized by curly kinky hair at birth, enamel hypoplasia, taurodontism, thickening of cortical bones and variable expression of craniofacial morphology that has material basis in heterozygous mutation in the DLX3 gene on chromosome 17q21.33.
Identifier: DOID:0111565
Synonyms: TDO; TDO syndrome; tricho-dento-osseous syndrome
Parent terms: is a autosomal dominant disease; is a syndrome; is a hair disease; is a dental enamel hypoplasia; is a Craniofacial Abnormalities
